GO term: nucleolar large rRNA transcription by RNA polymerase I
Species: Bos taurus
Database: Gene Ontology annotations
Description: The synthesis of the large ribosomal RNA (rRNA) transcript which encodes several rRNAs, e.g. in mammals 28S, 18S and 5.8S, from a nuclear DNA template transcribed by RNA polymerase I.
Identifier: GO:0042790
Synonyms: transcription of nuclear large rRNA transcript from RNA polymerase I promoter; transcription of nuclear rRNA large Pol I transcript; transcription of nucleolar large rRNA by RNA polymerase I
Parent terms: is a transcription by RNA polymerase I; is a rRNA transcription
Aspect: biological process
Evidence codes: IBA biological aspect of ancestor

Genes annotated directly (3):
- POLR1A (RNA polymerase I subunit A): involved in, IBA
- TAF1B (TATA-box binding protein associated factor, RNA polymerase I subunit B): involved in, IBA
- TCOF1 (treacle ribosome biogenesis factor 1): involved in, IBA
